# Endophthalmitis

Organism: Homo sapiens
Source: Enrichr library Jensen DISEASES
Set type: genes associated with a disease
Resource: http://diseases.jensenlab.org/

Genes (10):
- GON4L (gon-4 like)
- OPTN (optineurin)
- VIT (vitrin)
- PRF1 (perforin 1)
- VEGFA (vascular endothelial growth factor A)
- MIR4435-2HG (MIR4435-2 host gene)
- CIAO3 (cytosolic iron-sulfur assembly component 3)
- CRYGS (crystallin gamma S)
- ADAM11 (ADAM metallopeptidase domain 11)
- STK32C (serine/threonine kinase 32C)
